HDR through Single Strand Annealing (SSA)
Rattus norvegicus, Reactome, Enrichment Map gene sets

Identifier: 10184079
Note: members projected from human orthologs

Genes (37):
Abl1 Brip1 Blm Rfc3 Topbp1 Rad52 Nbn Ercc1 Rpa1 Wrn Dna2 Kat5 Top3a Rad9a Rfc2 Rad17 Brca1 Rpa2 Ercc4 Atrip Rfc4 Hus1 Exo1 Rpa3 Mre11
Rfc5 Bard1 Rad9b Atm Rhno1 Rbbp8 Atr Rad51 Rad1 Rad50 Rmi2 Rmi1
